Organism: Mus musculus
Source: miEAA, miRWalk Pathways mature

microRNAs (21):
mmu-miR-124-3p mmu-miR-125b-5p mmu-miR-133a-3p mmu-miR-149-5p mmu-miR-15a-5p mmu-miR-17-5p mmu-miR-181a-5p mmu-miR-1a-3p mmu-miR-206-3p mmu-miR-223-3p mmu-miR-24-3p mmu-miR-26a-5p mmu-miR-297a-5p mmu-miR-30e-5p mmu-miR-324-3p mmu-miR-340-5p mmu-miR-362-5p mmu-miR-541-5p mmu-miR-758-3p mmu-miR-7b-5p mmu-miR-9-5p

microRNA set: mmu00240 Pyrimidine metabolism
